SETBP1 (SET binding protein 1)
Homo sapiens, GTRD 20.06

Method: at least one ChIP-seq meta-cluster of the factor in the promoter, -1000 to +100 bp from the transcription start site

Bound genes (214):
AASDH ABT1 AC007663.3 AC008764.6 AC009403.2 AC068205.2 AFF1 AL034548.1 ANAPC7 ARL5B ASB7 BAG5 BET1L BRCA1 C4orf36 C4orf46 CACUL1 CCDC174 CCDC184 CDK8 CDKN2C CEP192 CEP290 CEPT1 CHEK1
CHERP CIAO3 CLEC16A CNIH2 CNOT11 COA8 COX4I1 CRLS1 CTNNBL1 CWF19L2 CYB5D2 CZIB CZIB-DT DCAF8 DDI2 DGCR6L DLAT DNAI7 DNAJC19 DNAJC9-AS1 DPH5 DPH5-DT DPY30 DRAM2 E4F1
EED EEF1G EIF3D EIF3K EIF4B ELP3 EMC8 ENSG00000188280 ENSG00000224647 ENSG00000227540 ENSG00000230021 ENSG00000250519 ENSG00000255641 ENSG00000256500 ENSG00000261420 ENSG00000263963 ENSG00000266969 ENSG00000267002 ENSG00000267340 ENSG00000269921 EPC2 EPRS1 ESYT1 ETFDH ETFRF1
FAAP100 FAF1 FAM174B FAM229B FBRS FKBP15 FKTN FKTN-AS1 GGCX GNL3 GOLGA7 HAX1 HM13 HS2ST1 IFT122 IPO8 ITFG1 KIAA2013 KIFBP KLHDC9 KLRC2 LEO1 LINC02482 LINS1 LRRCC1
LSM4 MAP4K1 MBD4 MCM8-AS1 MCTS1 MCTS2 MECOM MED29 MEF2C MKS1 MPC1 MRFAP1 MRFAP1L1 MRFAP1L2 MRPL15 MRPS12 MRPS16 MT-ND1 MT-ND6 MT-RNR1 MT-TE MT-TF MT-TL1 MT-TP MT-TT
MTCO3P12 MTND5P11 MYO9A MZF1 NAA30 NAALADL2 NBR1 NBR2 NCOA5 NDFIP2 NDFIP2-AS1 NDUFAB1 NDUFS5 NEURL4 NOAZFP NOL6 NSUN5 NSUN6 NUDT9 PAF1 PARG PARGP1 PBRM1 PCNX4 PCNX4-DT
PDPR PDPR2P PDSS2 PHAF1 PHKB PIGK PKN2 PPP5C PSMB6 PSMD8 RAD52 RALGAPA1 RAP2A RBM33 RBM33-DT RIC8A RIOK2 RNF111 RNF139 RNF139-DT RPL23AP79 RPS16 RPS6KL1 SARS2 SELENOF
SENP8 SFR1 SLC31A1 SNORD13 SOX2-OT SUGT1P1 SUPT5H TAF13 TAF5 TAFAZZIN TBC1D23 TBC1D8 TCEA1 TGDS TIMM23 TIMM23B TMEM177 TMTC3 TOMM7 TRAPPC5 TSEN2 TTC23 TTI2 TUBE1 TXNL1
UBR1 USP48 UTP14A UTP25 VAMP8 WDR7 ZC3H10 ZC3H15 ZEB1 ZEB1-AS1 ZMAT2 ZNF862 ZNHIT6 ZZEF1
